3-4 toe cutaneous syndactyly
Homo sapiens, Human Phenotype Ontology gene annotations

A soft tissue continuity in the anteroposterior axis between the toes 3 and 4.

Identifier: HP:6000648
Parent terms: is a Cutaneous syndactyly of toes

Genes with this phenotype in their diseases (4):
- FGFR2 (fibroblast growth factor receptor 2): Pfeiffer syndrome (OMIM:101600, 1/5)
- HYAL2 (hyaluronidase 2): Muggenthaler-Chowdhury-Chioza syndrome (OMIM:621063, 2/4)
- FGFR1 (fibroblast growth factor receptor 1): Pfeiffer syndrome (OMIM:101600, 1/5)
- TOP2B (DNA topoisomerase II beta): B-cell immunodeficiency, distal limb anomalies, and urogenital malformations (OMIM:609296, 2/2)
